Organism: Mus musculus
Source: Gene Ontology annotations
Aspect: cellular component
Evidence codes: IEA electronic annotation; IGI genetic interaction; ISO sequence orthology

Genes annotated directly (2):
- Suclg1: part of, ISO; IEA; ISO PMID:27484306
- Suclg2: part of, IGI with Sucla2 PMID:27496549; ISO; IEA

GO term: succinate-CoA ligase complex (GDP-forming)
A heterodimeric enzyme complex, usually composed of an alpha and beta chain. Functions in the TCA cycle, hydrolyzing succinyl-CoA into succinate and CoA, thereby forming GTP.
Identifier: GO:0045244
Synonyms: succinyl-CoA synthetase, GDP-forming
Parent terms: is a succinate-CoA ligase complex
